# Foxc1 (forkhead box C1)

Organism: Mus musculus
Source: RegNetwork

Targets (5):
Flna, Pitx2, Fgf15, Bcl2l11, Mmp7
